# curli assembly

Organism: Escherichia coli K-12
Source: Gene Ontology annotations
Aspect: biological process
Evidence codes: IDA direct assay; IMP mutant phenotype; NAS non-traceable author statement

The process of assembly of curli, extracellular fibers produced by enteric bacteria. This process occurs outside the cell, where it is coupled to secretion across the cell outer membrane via nucleation by elements of the transporter complex.

Genes annotated directly (4):
- csgG (curli secretion channel): acts upstream of or within, IMP PMID:8817489 | involved in, NAS PMID:25219853
- csgF (curli assembly component CsgF): acts upstream of or within, IDA PMID:29427517; IMP PMID:8817489
- csgB (curlin, minor subunit): acts upstream of or within, IMP PMID:8817489
- csgE (curli assembly component CsgE): acts upstream of or within, IMP PMID:8817489 | involved in, NAS PMID:25219853

Complexes and other annotated entities (1):
- Curli secretion complex: involved in, NAS PMID:25219853

Identifier: GO:0098775
Parent terms: is a pilus assembly
